# Athabaskan brainstem dysgenesis syndrome

Organism: Homo sapiens
Source: Alliance of Genome Resources disease annotations
Evidence codes: IAGP association of genotype and phenotype; IEA electronic annotation

A brain disease that is characterized by brainstem dysgenesis, has material basis in homozygous mutations in the HOXA1 gene.

Associated genes (1):
- HOXA1 (homeobox A1): implicated, IAGP PMID:18412118; IAGP | implicated via orthology, IEA based on Hoxa1 (Mmu)

Identifier: DOID:0050682
Synonyms: ABDS; Athabaskan brainstem dysgenesis; HOXA1-RELATED CONDITION; HOXA1-RELATED DISORDER; HUMAN HOXA1 SYNDROMES; Navajo brainstem syndrome
Parent terms: is a autosomal recessive disease; is a sensorineural hearing loss; is a ocular motility disease; is a Nervous System Malformations; is a brain disease
